PMC6051662-pone.0200717.s001.xlsx-S1 File-S1 Table The 113 Down- And 199 Up-Regulated Cervical Cancer Differentially Expressed Core Genes
Homo sapiens, Enrichr library Rummagene signatures

Study: PMC6051662
Set type: gene sets mined from supplementary tables of open-access papers
Resource: https://rummagene.com/

Labelled up (324):
ABCA8, ACOX2, ACP3, ACTL6A, ACTN1, ADAM8, ADAR, AKR1B1, ALOX12, ANKLE2, ANXA1, APOBEC3B, APOBEC3D, APOBEC3F, APOBEC3G, APOBEC3H, APOC1, APOD, AR, ARL6IP1, ASPM, ATAD2, ATP10D, ATP13A3, AURKA,
BBOX1, BIRC5, BLM, BRCA1, BUB1B, C1QB, CCNA2, CCNB1, CCNB2, CCNE1, CCNE2, CDC20, CDC25B, CDC6, CDC7, CDK1, CDKN2A, CDKN2C, CDKN3, CENPA, CENPF, CENPN, CEP55, CFD, CHAF1A,
CHEK1, CIRBP, CKAP2, CKS1B, CKS2, CLCN3, CLIC3, COX17, CRCT1, CRISP3, CRNN, CRYAB, CSTB, CWH43, CYP2C18, CYP3A5, DEFB1, DEGS1, DEK, DEPDC1, DHFR, DHFR2, DIAPH2, DLGAP5, DNAJC9,
DNMT1, DONSON, DSG1, DSG2, DTL, E2F3, E2F8, ECT2, EDN3, EFNA5, ELF4, EMP1, ENDOD1, ENDOU, ENO2, ENTREP1, EPB41L4A, EREG, ESR1, EZH2, FAM107A, FANCA, FANCG, FANCI, FBXO5,
FCER1A, FEN1, FGFR2, FMO2, FOXM1, FRMD4B, GINS1, GINS2, GMNN, GMPS, GPX3, GREB1, GSK3B, GTSE1, GULP1, GYS2, H3C13, H3C14, H3C15, H3C2, HELLS, HIGD1A, HLTF, HMCES, HMGCS1,
HMGN2, HMMR, HOPX, HOXC10, HOXC6, HPGD, ICAM1, ID4, IGFBP5, IL18, IL1R2, IQCB1, ITGB3BP, IVL, KANK1, KAT2B, KIAA0232, KIF11, KIF15, KIF18B, KIF20A, KIF23, KIF2C, KIF4A, KIF4B,
KLF4, KLK10, KLK11, KLK13, KLK6, KLK7, KNTC1, KPNA1, KPNA2, KRT1, KRT13, KRT17, KRT4, KRT6A, KRT6B, KRT6C, LAMC2, LHX2, LMNB1, LPAR6, LRRFIP2, MAD2L1, MAL, MAOB, MAPK10,
MCM10, MCM2, MCM3, MCM4, MCM5, MCM6, MCM7, MELK, MEST, MICA, MICB, MKI67, MLF1, MMP12, MMP9, MOCOS, MSH6, MTHFD1, MYO10, NAA50, NASP, NCAPG, NCAPG2, NDC80, NDN,
NDRG2, NEK2, NEMP1, NETO2, NPC1, NSD2, NUAK2, NUP107, NUP210, NUP85, NUSAP1, OIP5, ORC6, PAMR1, PARP1, PARP12, PCLAF, PCNA, PDCD4, PDGFD, PEG3, PIK3R1, PLA2G7, PLAU, PLOD2,
PLXNA1, POLE2, POLQ, POLR2H, PPL, PPP1R3C, PRC1, PRIM1, PRKCI, PRSS1, PRSS2, PRSS3, PRSS3P2, PSMB2, PSMC3IP, PSMD2, PTTG1, PTTG2, PTTG3P, RACGAP1, RAD21, RAD51, RAD51AP1, RAE1, RBM15,
RFC3, RFC4, RFC5, RFX5, RIBC2, RMI1, RPL15, RPL39L, RPN1, RRM2, RSRC1, SASH1, SCEL, SCNN1B, SCO2, SERPINB1, SLC16A7, SLC24A3, SLC5A1, SLC6A8, SLPI, SLURP1, SMC1A, SMC4, SMS,
SNRNP25, SNRPG, SNRPGP15, SOSTDC1, SPAG5, SPINK5, SPP1, SPRR1A, SPRR1B, SPRR3, SPRY1, STAT1, STIL, STMN1, SULT2B1, SYCP2, TAP1, TGFBR3, THSD4, TIMELESS, TIPIN, TJP1, TK1, TM7SF2, TMEM106C,
TMPO, TMPRSS11E, TOP2A, TOPBP1, TRIP13, TROAP, TRPS1, TST, TTI1, TTK, TYMS, UBE2C, UBL3, UCP2, UMPS, UPK1A, USP1, VAT1, VEGFA, WDHD1, WNK1, YEATS2, ZWILCH, ZWINT
